# cholesterol-protein transferase activity

Organism: Homo sapiens
Source: Gene Ontology annotations
Aspect: molecular function
Evidence codes: IEA electronic annotation; ISS sequence or structural similarity

Catalysis of the reaction: cholesterol + glycyl-L-cysteinyl-[protein] + H+ = [protein]-C-terminal glycyl cholesterol ester + N-terminal L-cysteinyl-[protein].

Genes annotated directly (3):
- IHH (Indian hedgehog signaling molecule): enables, ISS
- DHH (desert hedgehog signaling molecule): enables, ISS
- SHH (sonic hedgehog signaling molecule): enables, ISS (part of protein maturation; has input SHH); ISS; IEA

Identifier: GO:0140853
Parent terms: is a transferase activity; is a catalytic activity, acting on a protein
